Relations of Homo sapiens CRACD in curated interaction databases, through Pathway Commons

CRACD interacts with ACTB (IntAct/BioGRID) [PMID 26496610, 34079125]; ACTC1 (BioGRID) [PMID 30890647]; ACTR3 (BioGRID) [PMID 34079125]; AHCY (IntAct) [PMID 28877994]; CALML3 (BioGRID) [PMID 33961781]; CAPZA1 (BioGRID) [PMID 33961781]; CAPZA2 (IntAct/BioGRID) [PMID 26186194, 26496610, 28514442, 33961781]; CAPZB (BioGRID) [PMID 33961781, 35271311]; CFTR (IntAct) [PMID 36012204]; CTDP1 (IntAct/BioGRID) [PMID 31240132]; CTTN (IntAct) [PMID 28877994]; ESR1 (IntAct/BioGRID) [PMID 31527615]; EZR (IntAct/BioGRID) [PMID 29568061, 34079125]; FLNA (IntAct/BioGRID) [PMID 26496610]; GLI1 (IntAct/BioGRID) [PMID 25609649]; KRT17 (BioGRID) [PMID 29859926]; MAPT (IntAct) [PMID 35063084]; MYC (BioGRID) [PMID 35013218]; MYO18A (IntAct/BioGRID) [PMID 26496610]; MYO19 (IntAct/BioGRID) [PMID 26496610]; NAA40 (BioGRID) [PMID 33916271]; NAPA (IntAct) [PMID 28877994]; NAPG (IntAct) [PMID 28877994]; NTRK1 (BioGRID) [PMID 25921289]; PHGDH (IntAct) [PMID 28877994].
CRACD interacts with PLEKHA7 (IntAct) [PMID 28877994]; PRKD2 (BioGRID) [PMID 30652415]; PRPS2 (BioGRID) [PMID 33961781]; PXDN (BioGRID) [PMID 33961781]; RDX (BioGRID) [PMID 34079125]; RIGI (BioGRID) [PMID 32513696]; RPN1 (IntAct) [PMID 28877994]; RPRD1B (IntAct) [PMID 28877994]; RPSA (IntAct) [PMID 28877994]; RRBP1 (IntAct) [PMID 28877994]; RSPRY1 (IntAct) [PMID 28877994]; SAFB (IntAct) [PMID 28877994]; SDC4 (IntAct) [PMID 28877994]; SEC13 (IntAct) [PMID 28877994]; SEC23A (IntAct) [PMID 28877994]; SEC23B (IntAct) [PMID 28877994]; SEC24C (IntAct) [PMID 28877994]; SEH1L (IntAct) [PMID 28877994]; SEMA7A (IntAct) [PMID 28877994]; SEPHS1 (IntAct) [PMID 28877994]; SEPTIN2 (IntAct) [PMID 28877994]; SEPTIN7 (IntAct) [PMID 28877994]; SERPINH1 (IntAct) [PMID 28877994]; SET (IntAct) [PMID 28877994]; SETD1A (IntAct) [PMID 28877994].
CRACD interacts with SF1 (IntAct) [PMID 28877994]; SFPQ (IntAct) [PMID 28877994]; SGF29 (IntAct) [PMID 28877994]; SGTA (IntAct) [PMID 28877994]; SH3GL1 (IntAct) [PMID 28877994]; SH3KBP1 (IntAct) [PMID 28877994]; SHKBP1 (IntAct) [PMID 28877994]; SIPA1L3 (IntAct) [PMID 28877994]; SLBP (IntAct) [PMID 28877994]; SMN1 (IntAct) [PMID 28877994]; SMN2 (IntAct) [PMID 28877994]; SMTN (IntAct) [PMID 28877994]; SNCA (BioGRID) [PMID 36634849]; SNRNP70 (IntAct) [PMID 28877994]; SNW1 (IntAct) [PMID 28877994]; SNX9 (IntAct) [PMID 28877994]; SORBS1 (IntAct) [PMID 28877994]; SORBS2 (IntAct) [PMID 28877994]; SPDL1 (BioGRID) [PMID 30258100]; SPINT1 (IntAct) [PMID 28877994]; SPTAN1 (IntAct) [PMID 28877994]; SPTBN1 (IntAct) [PMID 28877994]; SQSTM1 (IntAct) [PMID 28877994]; SRC (IntAct) [PMID 28877994]; SRRM2 (IntAct) [PMID 28877994].
CRACD interacts with SRRT (IntAct) [PMID 28877994]; SSR1 (IntAct) [PMID 28877994]; STOML2 (IntAct) [PMID 28877994]; STON2 (IntAct) [PMID 28877994]; TJP2 (BioGRID) [PMID 34079125]; TMOD1 (BioGRID) [PMID 34079125]; UBC (BioGRID) [PMID 23314748]; VIRMA (BioGRID) [PMID 29507755]; VMP1 (IntAct/BioGRID) [PMID 30833792]; YWHAE (BioGRID) [PMID 33961781]; YWHAG (BioGRID) [PMID 33961781]; YWHAZ (BioGRID) [PMID 33961781]; ZC3H18 (BioGRID) [PMID 29298432]; ZYX (BioGRID) [PMID 34079125].